# RNA-directed DNA polymerase activity

Organism: Gallus gallus
Source: Gene Ontology annotations
Aspect: molecular function
Evidence codes: IEA electronic annotation

Catalysis of the reaction: a 2'-deoxyribonucleoside 5'-triphosphate + DNA(n) = diphosphate + DNA(n+1); RNA-template-directed extension of the 3'-end of a DNA strand by one deoxynucleotide at a time.

Genes annotated directly: enables, IEA (112):
- A0A8V0XVL7
- A0A8V0Y0T7
- A0A8V1AAV0
- A0A8V0YQY6
- A0A8V0XXE2
- A0A8V0YIQ4
- LOC121107320 (endogenous retrovirus group K member 10 Gag polyprotein-like)
- A0A8V0ZUX4
- A0A8V0XX97
- A0A8V0ZH10
- LOC112530482 (uncharacterized LOC112530482)
- A0A8V0ZIJ1
- LOC121108214 (uncharacterized LOC121108214)
- LOC121110417 (uncharacterized LOC121110417)
- A0A8V0X900
- A0A8V0XSC3
- A0A8V0YJC3
- A0A3Q3A7P9
- A0A8V1A2Z1
- A0A8V0YLW0
- A0A8V1A1B0
- A0A8V0X645
- A0A8V0ZRF6
- A0A8V0YL38
- A0A8V0XTV7
- A0A8V0XFW7
- A0A8V0XDV3
- A0A8V0YFA1
- POLQ (DNA polymerase theta)
- A0A8V0XT67
- A0A8V0YEU5
- A0A8V0XQW6
- A0A8V0YA78
- A0A8V0XZ87
- A0A8V0ZSY6
- A0A8V0XUS9
- A0A8V0XZV9
- A0A8V0YEY6
- A0A8V0X0A7
- A0A8V0X6B7
- A0A8V0ZAU2
- A0A8V0YNX5
- A0A8V0YNK3
- LOC770705 (envelope glycoprotein gp95-like)
- A0A8V0YI70
- A0A8V0XIV5
- A0A8V0ZP17
- A0A8V1A6P0
- A0A8V0XUQ8
- LOC121109412 (endogenous retrovirus group K member 25 Pol protein-like)
- A0A8V0YRP7
- A0A8V0YEQ8
- RPP40 (ribonuclease P/MRP subunit p40)
- A0A8V0YEU7
- A0A8V0YQW0
- A0A8V0XLS0
- A0A8V0Y9F3
- A0A8V0Y419
- A0A8V0XM72
- A0A8V0Y990
- A0A8V0YG44
- A0A8V0YDQ5
- A0A8V0XT59
- A0A8V0Y058
- A0A8V0XYS6
- A0A8V0XJ57
- A0A8V0X5M5
- A0A8V0X4S9
- A0A8V0Y1X7
- A0A8V0Z880
- LOC107052718 (endogenous retrovirus group K member 11 Pol protein)
- A0A8V0XSX5
- A0A8V0YA88
- A0A8V0ZV91
- A0A8V0YFZ5
- A0A8V0WZG5
- A0A8V0X1Q9
- A0A8V0YET1
- A0A8V0Y9Z3
- A0A8V0Y3V3
- A0A3Q2UC66
- A0A8V0ZRZ0
- A0A8V0XIR6
- A0A8V0XU25
- A0A8V0Y8C3
- TERT (telomerase reverse transcriptase)
- A0A8V0Z7W3
- A0A8V0YBF1
- A0A8V0XYS0
- A0A8V0XZB9
- A0A3Q2UIC2
- A0A8V0YIX1
- A0A3Q2UPW6
- A0A8V0XW86
- A0A8V0YKI3
- A0A8V0YME6
- A0A8V0YLT9
- A0A8V0YKF4
- A0A8V0Y114
- A0A8V0XJ92
- A0A8V0ZN40
- A0A8V0YMG2
- A0A8V0X712
- A0A8V0X4T8
- A0A8V0YTQ0
- A0A8V0XNF0
- A0A8V0Y2K9
- A0A8V0XWV7
- A0A8V0X6E3
- A0A8V0Y8J2
- A0A8V0XHQ0
- A0A8V0X5X9

Further genes annotated to more specific terms (4):
DKC1, PTGES3, TERF1, TERF2

Identifier: GO:0003964
Parent terms: is a DNA polymerase activity
Child terms with annotated genes: telomerase activity (5)
